Organism: Gallus gallus
Source: Gene Ontology annotations
Aspect: molecular function
Evidence codes: IEA electronic annotation

Genes annotated directly (2):
- CDK5RAP1 (CDK5 regulatory subunit associated protein 1): enables, IEA
- CDKAL1 (CDK5 regulatory subunit associated protein 1 like 1): enables, IEA

GO term: methylthiotransferase activity
Catalysis of the addition of a methylthioether group (-SCH3) to a nucleic acid or protein acceptor.
Identifier: GO:0035596
Synonyms: MTTase
Parent terms: is a alkylthioltransferase activity
Child terms with annotated genes: tRNA-2-methylthio-N(6)-dimethylallyladenosine(37) synthase activity (1); tRNA (N(6)-L-threonylcarbamoyladenosine(37)-C(2))-methylthiotransferase activity (1)
